Organism: Caenorhabditis elegans
Source: Alliance of Genome Resources curated wild-type expression

Genes expressed here (6):
- ceh-13 (Homeobox protein ceh-13): (Nematoda Life Stage, in situ reporter) PMID:12812794
- mab-7 (Protein male abnormal 7): (Nematoda Life Stage, in situ reporter) PMID:17959165
- plx-2 (Plexin-2): (Nematoda Life Stage, in situ reporter) PMID:15030761
- ram-5 (ZP domain-containing protein): (Nematoda Life Stage, in situ reporter) PMID:10899109
- sin-3 (Paired amphipathic helix protein sin-3): (Nematoda Life Stage, in situ reporter) PMID:17506990
- unc-130 (Forkhead box protein unc-130): (Nematoda Life Stage, in situ reporter) PMID:11018016

Structure: R7stR
Male sensory rays, structural cell
Identifier: WBbt:0003996
Parent terms: is a post-embryonic cell; is a ray structural cell; part of ray 7 right
